GO term: meiotic cell cycle
Species: Xenopus laevis
Database: Gene Ontology annotations
Description: Progression through the phases of the meiotic cell cycle, in which canonically a cell replicates to produce four offspring with half the chromosomal content of the progenitor cell via two nuclear divisions.
Identifier: GO:0051321
Parent terms: is a cell cycle; is a reproductive process; part of sexual reproduction
Child terms with annotated genes: meiotic cell cycle process (36)
Aspect: biological process
Evidence codes: IEA electronic annotation; ISS sequence or structural similarity

Genes annotated directly (2):
- hormad1.S (HORMA domain containing 1 S homeolog): acts upstream of or within, ISS
- pld6.S (phospholipase D family member 6 S homeolog): acts upstream of or within, ISS

Genes annotated directly: acts upstream of or within, IEA (5):
- trip13.L (thyroid hormone receptor interactor 13 L homeolog)
- aurka.S (aurora kinase A S homeolog)
- smc3.L (structural maintenance of chromosomes 3 L homeolog)
- aurka.L (aurora kinase A L homeolog)
- smc3.S (structural maintenance of chromosomes 3 S homeolog)

Further genes annotated to more specific terms (32):
atm.L bag6.L bag6.S c4h1orf146.L ccnb1ip1.L cenps.L ddx4.L dmc1.L fignl1.L grb2.L grb2.S mcm2.L mcm3.L mcm4.L mcm5.L mcm6.S mcm7.S msh5.L mus81.L mybl1.L ndc80.L ndc80.S rnf212b.L sgo1.L sgo2.L
sgo2.S shoc1.L spata22.L spdyc.L spdyc.S spo11.S syce2.L
